Organism: Homo sapiens
Source: DGIdb

Targets (8):
- FEN1 (flap structure-specific endonuclease 1): DTC
- SMAD3 (SMAD family member 3): DTC
- IDH1 (isocitrate dehydrogenase (NADP(+)) 1): DTC
- ERG (ETS transcription factor ERG): DTC
- POLI (DNA polymerase iota): DTC
- GLP1R (glucagon like peptide 1 receptor): DTC
- GMNN (geminin DNA replication inhibitor): DTC
- NFE2L2 (NFE2 like bZIP transcription factor 2): DTC

Compound: MITONAFIDE
